Gene group: Enolases (ENO)
Species: Homo sapiens
Database: HGNC gene groups
Identifier: HGNC group 1603

Members (4):
ENO4, ENO2, ENO3, ENO1
